Organism: Mus musculus
Source: Gene Ontology annotations
Aspect: biological process
Evidence codes: IBA biological aspect of ancestor; IEA electronic annotation; IMP mutant phenotype; ISO sequence orthology; ISS sequence or structural similarity

Genes annotated directly (3):
- Endog (endonuclease G): involved in, ISS; IEA; ISO
- Mtnap1 (mitochondrial nucleoid associated protein 1): involved in, IMP PMID:37676315
- Ssbp1 (single-stranded DNA binding protein 1): involved in, ISS; IBA; ISO

GO term: positive regulation of mitochondrial DNA replication
Any process that increases the rate, frequency or extent of the process in which new strands of DNA are synthesized in the mitochondrion.
Identifier: GO:0090297
Parent terms: is a regulation of mitochondrial DNA replication; is a positive regulation of mitochondrial DNA metabolic process; is a positive regulation of DNA-templated DNA replication
Regulates: positively regulates mitochondrial DNA replication
